EIF2AK1 (Homo sapiens): relations recorded in MSigDB transcription factor motif sets

EIF2AK1 has its expression controlled by ELK1; SP1.